vasculitis
Rattus norvegicus, Rat Genome Database disease ontology annotations

A vascular disease that is characterized by inflammation of the blood vessels.

Identifier: DOID:865
Synonyms: Angiitides; Angiitis; Vasculitides
Parent terms: is a vascular disease
Child terms with annotated genes: Cogan syndrome (2); autoinflammation with arthritis and vasculitis (1); retinal vasculitis (7); thromboangiitis obliterans (7); Behcet's disease (75); Kawasaki disease (32); Shwartzman phenomenon (2); central nervous system vasculitis (28); phlebitis (4); Systemic Autoinflammatory Disease with Vasculitis (1); Arteritis (38); Systemic Vasculitis (37); Vasculitis of the Skin (1); cryoglobulinemic vasculitis (2); Autoinflammation with Pulmonary and Cutaneous Vasculitis (1); Granulomatous Vasculitis (1); hypersensitivity vasculitis (18)
Evidence codes: IDA direct assay; ISO sequence orthology

Genes annotated directly (30):
- Col4a1 (collagen type IV alpha 1 chain): ISO from ClinVar PMID:25741868
- Col3a1 (collagen type III alpha 1 chain): ISO from ClinVar PMID:25741868
- Lrba (LPS responsive beige-like anchor protein): ISO from ClinVar PMID:22608502
- Fga (fibrinogen alpha chain): ISO from ClinVar PMID:25741868
- Cbl (Cbl proto-oncogene): ISO from CTD PMID:20694012
- Il10 (interleukin 10): ISO PMID:16504995
- Mocos (molybdenum cofactor sulfurase): ISO from CTD PMID:29935280
- Serpina3n (serpin family A member 3N): ISO PMID:12685871
- Senp1 (SUMO specific peptidase 1): ISO from CTD PMID:28569748
- Mthfr (methylenetetrahydrofolate reductase): ISO from ClinVar PMID:25741868
- Palb2 (partner and localizer of BRCA2): ISO from ClinVar PMID:25741868
- Cbs (cystathionine beta synthase): ISO from ClinVar PMID:10215408
- Kmt2a (lysine methyltransferase 2A): ISO from ClinVar
- Col4a2 (collagen type IV alpha 2 chain): ISO from ClinVar PMID:25741868
- Sptb (spectrin, beta, erythrocytic): ISO from ClinVar PMID:1391962
- Ifih1 (interferon induced with helicase C domain 1): ISO from ClinVar PMID:25741868
- Nras (NRAS proto-oncogene, GTPase): ISO from ClinVar PMID:25741868
- Ccm2 (CCM2 scaffold protein): ISO from ClinVar PMID:25741868
- Nfkbia (NFKB inhibitor alpha): ISO from CTD PMID:28569748
- Tgfb3 (transforming growth factor, beta 3): ISO from ClinVar PMID:25741868
- Il18 (interleukin 18): IDA PMID:19717152
- Nos3 (nitric oxide synthase 3): susceptibility, ISO PMID:14583572
- Fas (Fas cell surface death receptor): ISO from ClinVar PMID:18948840
- Mpo (myeloperoxidase): ISO PMID:21071471
- Cast (calpastatin): ISO PMID:12367559
- Ccr2 (C-C motif chemokine receptor 2): ISO PMID:23074996
- Rnf213 (ring finger protein 213): ISO from ClinVar PMID:25741868
- Gata2 (GATA binding protein 2): ISO from CTD PMID:28569748
- Serpina1 (serpin family A member 1): ISO from CTD PMID:1684994
- Myh11 (myosin heavy chain 11): ISO from ClinVar PMID:25741868

Further genes annotated to more specific terms (145):
Abcb1a, Ace, Adipoq, Adm2, Ager, Agt, Ahr, Aicda, Apoa1, Apob, Blk, Btnl2, C3, Cat, Ccl2, Ccl26, Ccr1, Ccr3, Ccr5, Cd163, Cd36, Cd40, Cd40lg, Cd86, Cdk6,
Cfb, Chi3l1, Clec2m, Clu, Cpb2, Crhr1, Crp, Csf2, Csf3, Ctla4, Cx3cl1, Cx3cr1, Cyp1a1, Dhcr7, Dll1, Edn1, Eln, Erap1, F3, Fbn1, Fcar, Fcgr2a, Fcgr3a, Fgf2, Flt1,
Fut2, Gdnf, Gfra1, Hck, Hmgb1, Hmox1, Hp, Hspa1a, Hspa1b, Hspa1l, Icam1, Ifng, Igf1, Ikbkg, Il13, Il17a, Il18r1, Il1b, Il1rn, Il2, Il21r, Il23r, Il27, Il4, Il5,
Il6, Ina, Irf8, Itga2, Itgal, Itgam, Itgb2, Itpkc, Jag1, Kng1, Kng2, Ltf, Lyn, Mbl1, Mbl2, Mefv, Mfge8, Mir155, Mir223, Mlx, Mmp2, Mmp3, Mmp9, Nat2, Nod2,
Nos2, Nppb, Pkd2, Plat, Plau, Pon1, Proc, Pros1, Proz, Prtn3, Pstpip1, Ptpn22, RT1-Ba, RT1-Bb, RT1-CE13, RT1-CE16, RT1-Db1, RT1-M5, Selp, Septin5, Serpine1, Slc11a1, Sod1, Stat3, Stat4,
Sufu, Tbk1, Tgfb1, Tgfbi, Thbd, Timp1, Tlr2, Tlr3, Tlr4, Tnf, Tnfrsf1a, Tnfrsf1b, Tslp, Ucn, Vcam1, Vdr, Vegfa, Vim, Vtn, Vwf
